virion assembly
Rattus norvegicus, Gene Ontology annotations

A late phase of the viral life cycle during which all the components necessary for the formation of a mature virion collect at a particular site in the cell and the basic structure of the virus particle is formed.

Identifier: GO:0019068
Synonyms: viral assembly; viral particle assembly; virion assembly and maintenance; virion organization; virus assembly; virus particle assembly
Parent terms: is a viral process; part of viral life cycle
Child terms with annotated genes: viral genome packaging (3); viral budding (19)
Aspect: biological process
Evidence codes: IEA electronic annotation; ISO sequence orthology

Genes annotated directly (5):
- Apoe (apolipoprotein E): involved in, ISO
- Bicd1 (BICD cargo adaptor 1): involved in, ISO
- LOC120097805 (uncharacterized LOC120097805): involved in, IEA
- LOC134484954 (uncharacterized LOC134484954): involved in, IEA
- Spcs1 (signal peptidase complex subunit 1): involved in, ISO

Further genes annotated to more specific terms (22):
Chmp1a Chmp1b Chmp2a Chmp2b Chmp3 Chmp4b Chmp4c Chmp5 Chmp6 Chmp7 Ddx6 LOC102556477 Lrsam1 Mvb12a Pc Pdcd6ip Tsg101 Ube2m Vps37b Vps37c Vps4a Vps4b
